L-ascorbic acid catabolic process
Arabidopsis thaliana, Gene Ontology annotations

The chemical reactions and pathways resulting in the breakdown of L-ascorbic acid; L-ascorbic acid ionizes to give L-ascorbate, (2R)-2-[(1S)-1,2-dihydroxyethyl]-4-hydroxy-5-oxo-2,5-dihydrofuran-3-olate, which is required as a cofactor in the oxidation of prolyl residues to hydroxyprolyl, and other reactions.

Identifier: GO:0019854
Synonyms: ascorbate catabolic process; ascorbate catabolism; L-ascorbic acid breakdown; L-ascorbic acid catabolism; L-ascorbic acid degradation; vitamin C catabolic process
Parent terms: is a L-ascorbic acid metabolic process; is a water-soluble vitamin catabolic process; is a monosaccharide catabolic process; is a carboxylic acid catabolic process; is a lactone catabolic process
Aspect: biological process
Evidence codes: IEA electronic annotation

Genes annotated directly (1):
- AT5G21100 (Plant L-ascorbate oxidase): involved in, IEA
